microRNA set: NONMMUG016726
Species: Mus musculus
Database: miEAA, NPInter precursor

microRNAs (2):
mmu-mir-374b, mmu-mir-494
